TEX36 (Homo sapiens): relations recorded in curated interaction databases

TEX36 interacts with EFCAB2 (BioGRID) [PMID 33961781]; IRF3 (BioGRID) [PMID 25609649]; PPP1CC (IntAct/BioGRID) [PMID 21382349].